# Laryngeal neoplasm

Organism: Homo sapiens
Source: Enrichr library DisGeNET
Set type: genes associated with a disease
Resource: https://www.disgenet.org

Genes (40):
NAT2 DEK CCND1 AHR ERBB2 CXCL8 STAT3 HLA-A RB1 S100A8 ZAP70 ADH1C TP53 CD44 TERT BSG EPHX1 NBN BIRC5 FGF3 CAPN10 ADH7 XRCC1 ANXA1 TWSG1
MIR27A MGST1 PROM1 GSTM1 COMMD3-BMI1 BMI1 ENTPD5 ADH1B ING3 PTGS2 BRCA1 CDH1 INTS2 NAT1 CA9
